Organism: Homo sapiens
Source: miEAA, miRTarBase mature

microRNAs (91):
- hsa-let-7b-5p
- hsa-miR-101-3p
- hsa-miR-1200
- hsa-miR-124-3p
- hsa-miR-1257
- hsa-miR-1271-3p
- hsa-miR-1273h-5p
- hsa-miR-1285-3p
- hsa-miR-144-3p
- hsa-miR-149-3p
- hsa-miR-155-5p
- hsa-miR-1827
- hsa-miR-1910-3p
- hsa-miR-1976
- hsa-miR-219b-3p
- hsa-miR-2467-3p
- hsa-miR-26b-5p
- hsa-miR-302f
- hsa-miR-30b-3p
- hsa-miR-3166
- hsa-miR-3174
- hsa-miR-3187-5p
- hsa-miR-3192-5p
- hsa-miR-340-3p
- hsa-miR-3612
- hsa-miR-3689a-3p
- hsa-miR-3689b-3p
- hsa-miR-3689c
- hsa-miR-3714
- hsa-miR-377-5p
- hsa-miR-378a-3p
- hsa-miR-3910
- hsa-miR-3945
- hsa-miR-4253
- hsa-miR-4257
- hsa-miR-4279
- hsa-miR-4311
- hsa-miR-4324
- hsa-miR-455-3p
- hsa-miR-455-5p
- hsa-miR-4684-5p
- hsa-miR-4722-3p
- hsa-miR-4728-5p
- hsa-miR-4764-5p
- hsa-miR-4785
- hsa-miR-4790-3p
- hsa-miR-490-3p
- hsa-miR-498-5p
- hsa-miR-506-3p
- hsa-miR-5186
- hsa-miR-5187-5p
- hsa-miR-5189-5p
- hsa-miR-544b
- hsa-miR-548an
- hsa-miR-548c-3p
- hsa-miR-550a-3-5p
- hsa-miR-550a-5p
- hsa-miR-550b-2-5p
- hsa-miR-5582-5p
- hsa-miR-582-5p
- hsa-miR-6086
- hsa-miR-612
- hsa-miR-615-3p
- hsa-miR-6499-3p
- hsa-miR-650
- hsa-miR-6511a-5p
- hsa-miR-6516-5p
- hsa-miR-660-3p
- hsa-miR-6721-5p
- hsa-miR-6727-3p
- hsa-miR-6728-5p
- hsa-miR-6747-3p
- hsa-miR-6779-5p
- hsa-miR-6780a-5p
- hsa-miR-6785-5p
- hsa-miR-6791-3p
- hsa-miR-6799-5p
- hsa-miR-6808-5p
- hsa-miR-6827-3p
- hsa-miR-6829-3p
- hsa-miR-6836-3p
- hsa-miR-6860
- hsa-miR-6862-5p
- hsa-miR-6869-5p
- hsa-miR-6883-5p
- hsa-miR-6893-5p
- hsa-miR-7106-5p
- hsa-miR-7161-3p
- hsa-miR-7851-3p
- hsa-miR-873-5p
- hsa-miR-940

microRNA set: PCCB
